# nephronophthisis 18

Organism: Rattus norvegicus
Source: Alliance of Genome Resources disease annotations
Evidence codes: IEA electronic annotation

A nephronophthisis that has material basis in homozygous or compound heterozygous mutation in the CEP83 gene on chromosome 12q22.

Associated genes (1):
- Cep83 (centrosomal protein 83): implicated via orthology, IEA based on CEP83 (Hsa)

Identifier: DOID:0111125
Synonyms: CEP83-RELATED CONDITION; NPHP18
Parent terms: is a nephronophthisis
